autosomal dominant intellectual developmental disorder 6
Mus musculus, Alliance of Genome Resources disease annotations

An autosomal dominant intellectual developmental disorder that has material basis in an autosomal dominant mutation of the GRIN2B gene on chromosome 12p13.1.

Identifier: DOID:0070036
Synonyms: autosomal dominant intellectual developmental disorder 6, with or without seizures; autosomal dominant mental retardation 6; autosomal dominant mental retardation 6, with or without seizures; autosomal dominant non-syndromic intellectual disability 6; INTELLECTUAL DISABILITY, AUTOSOMAL DOMINANT 6; MRD6
Parent terms: is a autosomal dominant intellectual developmental disorder; is a visual epilepsy
Evidence codes: IEA electronic annotation

Associated genes (1):
- Grin2b (glutamate receptor, ionotropic, NMDA2B (epsilon 2)): implicated via orthology, IEA based on GRIN2B (Hsa)
